HEC1B
Homo sapiens, Harmonizome dataset CCLE Cell Line Gene Mutation Profiles

Set type: cell line
Association: gene-cell line associations by mutation of gene in cell line
Measurement: gene mutation by hybrid capture sequencing

Genes (359):
NEK11 MAML2 LRP2 BRAF TNIK AFDN TNFRSF1B ADGRB3 JAG1 TP53BP1 CILK1 CIT PI4K2B TSSK2 CASP8 IL1RAP PLK1 FGF1 ADAM28 NIPBL MOK PRKCE CASP2 CTBP2 ALS2
CPAMD8 MAP3K11 PIK3C2B NLK MLLT3 CHRNA5 BRSK2 PRKCG PRAG1 PIK3R1 POU5F1B NUP214 C1QTNF12 FANCM TRPM6 LIMK2 CXCL12 TAF15 RECQL4 TOPBP1 SSU72 MAP3K7 RPL22 PLD1 HNRNPH1
APAF1 ERC1 DMPK OBSCN TET1 AAK1 RAPGEF2 VDR PRKAR1B MED13L PRKCH CARD11 PHIP ITGA10 MSH6 TOX3 ADARB2 LPP MAGEB16 PIK3CA PDCD11 PEAK1 PLCG2 EIF4A1 MAML3
JARID2 FANCE MAP3K13 ETV1 TFDP1 ARID1A FOXO4 BRD3 ERBB4 TMEM123 GLI3 ITGA5 HOXD11 MAPKAPK3 VPS13B OLFM4 STK31 MAP3K20 ITGB1 PTK2 FRS2 WIF1 CHD8 TRIM24 PHKG2
ERBB3 HRAS BRD4 NAV3 BUB1 ITPR2 NPM1 PI4KB CYFIP1 NTRK1 NEXMIF CDK11B ARHGEF12 NEK5 DCLK3 MTUS2 MAST3 KAT6B CCL3 PER1 NBN ADAMTS18 TRIP11 CYP1B1 CDKL3
EXT1 RELA BAG6 PLK2 MYLK ADAM17 NSD1 KSR2 MAP2K6 HUNK ITGB8 PIK3C2A HERC2 LIFR NSD3 SRPK1 KIAA1549 CYP19A1 ATP11A PTPRD NEK3 ACVR2A APC EPHB2 CSF3R
TTK KRAS JAG2 ACACB TNFRSF11B NLRP6 RPTOR NOS3 PIK3C2G P4HB TCF21 MAP2K1 NOTCH3 EPHA4 MTMR11 JAK1 WEE2 CPNE5 CDK10 FLCN NCOA2 CAMKV PAX3 FBN2 TRPM8
FLT3 BAP1 FANCA PRKG1 TGFB3 WNK3 DICER1 RPS6KC1 MYO18B CYP1A2 CSNK1A1 LYN SH3GL1 MSI2 SERPINB1 CUBN THBS3 CDH3 AFF3 ARNT MECOM CLK4 FLNB HECW1 SPEG
DAPK1 WBP4 CRTC1 LZTR1 NUP133 ZNF384 TCF12 EDN1 CSMD3 LRP1 ATM TMEM200A CACNB2 PDE4DIP MRE11 MAF GPR87 KDM5A TLK2 XPO5 DSTYK FMN2 ABCC3 NIM1K CTSL
TG ATP8B1 RASGRF2 TTBK1 ASPSCR1 ELK1 TIAM1 STK38 ROCK2 GRK1 ELAVL1 GLI2 CNTRL MFSD2A CHD1 NPRL2 TFR2 FYN CREBBP CARD9 ILK VEGFC KALRN CDKL5 MAP4K4
TNKS2 CDK8 LRRC7 PIK3C3 DST ASH2L KMT2C AXIN2 ALPK1 PMS2 TRPM7 HIF1A TGFB2 TTN AKAP12 DAXX CDC42BPA CNTN6 MAP3K14 EPHA1 MCF2 CSF1R MLLT6 NCAM1 SHC1
PAX5 CARD10 BMPR2 PAK5 MAP3K1 TP63 DNAH8 VRK2 ADGRG4 TAOK2 TRIO LATS1 EIF2AK3 KSR1 NUP98 MYH9 CDK19 EPHA3 CLTCL1 CDC25A DAB1 IL6ST EIF2AK4 NLRP10 ARFGEF1
FLI1 GUCY2C ATRX PTK6 MLLT1 TRPS1 FBXW7 STRADA CIC MYH11 HDLBP ROS1 TERT CDH11 ALDH7A1 PRKDC GRK5 PCM1 GRIA3 NR1H2 PRKD1 PTCH2 GLG1 FNBP1 ATR
ABCA3 NPR2 KTN1 RPS6KA5 MAP2K2 MCM4 INPP4B FOXP1 SLC22A3 SORL1 EPHA2 ADAMTS20 MAP2K3 RGL1 TAF1 ITPR1 ROBO2 GPR183 LRP1B PTTG1 CYP27B1 FN1 EDNRB MRTFA PI4KA
UBR5 HSPA1B PIP4K2A OMD IKBKB ERBB2 XPA TP53 BCR
